GO term: 3-deoxy-manno-octulosonate-8-phosphatase activity
Species: Pseudomonas aeruginosa PAO1
Database: Gene Ontology annotations
Description: Catalysis of the reaction: 8-phospho-3-deoxy-D-manno-oct-2-ulosonate + H2O = 3-deoxy-D-manno-octulosonate + phosphate.
Identifier: GO:0019143
Parent terms: is a phosphatase activity
Aspect: molecular function
Evidence codes: IEA electronic annotation

Genes annotated directly (1):
- PA4458 (hypothetical protein): enables, IEA
